Phenotype: abnormal primordial germ cell proliferation
Species: Mus musculus
Database: Mouse Genome Informatics, Mammalian Phenotype annotations of single-gene genotypes
Description: anomaly in the ability of the primordial germ cell population to undergo rapid expansion by cell division
Identifier: MP:0008390
Parent terms: is a abnormal cell proliferation; is a abnormal germ cell physiology
Child terms with annotated genes: decreased primordial germ cell proliferation (12)

Genes whose perturbation gives this phenotype (2):
- Foxa3 (forkhead box A3): Foxa3<tm1Khk>/Foxa3<tm1Khk> PMID:17488644
- Kitl (kit ligand): Kitl<Sl-gb>/Kitl<Sl-gb> PMID:15917341

Further genes annotated to more specific terms (11):
Faap100, Larp7, Kit, Zfp296, Brip1, Pin1, Ddx4, Eif2s2, Aktip, Fancl, Lhx9
